PE(18:4(6Z,9Z,12Z,15Z)/20:4(5Z,8Z,11Z,14Z))
Homo sapiens, Harmonizome dataset HMDB Metabolites of Enzymes

Link: http://www.hmdb.ca/metabolites/HMDB09201
Set type: metabolite
Association: protein-metabolite associations by manual literature curation
Measurement: association by literature curation

Genes (42):
CEPT1, NAPEPLD, PEBP4, PLA2G10, PLA2G2D, PLD1, ATP10A, ATP11A, SELENOI, PLA2G12B, ABHD4, ATP9A, PLA2G4A, PEBP1, ATP8B1, ATP8B4, PLSCR2, PLSCR4, PLA2G2F, PLSCR3, PLA2G1B, PLD2, ATP10D, PLD3, PLA2G3,
PLSCR1, PLTP, PLA2G4B, PISD, PLD4, ATP11B, PLA2G2E, PLSCR5, ATP8B3, ATP10B, ATP8A2, ATP11C, ATP8A1, PEMT, ATP8B2, PLA2G5, PLA2G6
